POU5F1 (POU class 5 homeobox 1)
Homo sapiens, ChEA3, Enrichr query co-occurrence library

Content: the 300 genes that most often appear with the factor in gene lists submitted for enrichment analysis

Co-occurring genes (298):
NANOG, SOX2, SALL4, FZR1, ZFP42, CRIPTO, DNMT3B, FOS, MYC, L1TD1, STAT3, KLF4, LIN28A, NCOA3, MYCN, AURKB, EGR1, MYB, MYBL2, DDR2, HOOK2, DPPA4, OTX2, APOE, EPCAM,
BHLHE40, CCND1, NR5A2, GATA3, ZIC3, FOXO1, CHEK2, ZSCAN10, RUNX1, ALPL, ESR1, PRDM14, SOX9, CXXC1, HMGA1, NOTCH1, FGFR1, LRIG1, JARID2, TET1, PHC1, VSIG2, SMAD7, SEMA6A, JUN,
ETV4, LEFTY2, FOXD3, AP1M2, HNF4A, TNC, STAT1, TRIM71, PARP1, SFRP2, TRIM28, DNMT1, IRF1, TGIF1, SMAD3, TP53, CXCR4, PRDM1, CLDN6, KIT, LEFTY1, CEBPB, KLF5, SPRY4, TINAGL1,
PDPK1, SLC7A3, NODAL, PPARG, EOMES, GATA4, TCF19, ICAM1, LEF1, CDKN1A, SOX4, CYP26A1, CDH15, COL2A1, DLEC1, ZIC2, FOXH1, KDR, SMARCA4, CCN2, SGK1, CCL2, POLR1B, TCF7L1, ERBB3,
KRT18, KIF11, RARA, LONP1, EFNA2, TBX3, SLC2A3, EGR2, HELLS, EZH2, PSORS1C2, ESRP1, HOOK1, PMAIP1, UTF1, CEBPA, PAX6, GJA1, PTP4A3, CRABP1, TEAD4, KRT8, POLR1G, HSPB1, BMP7,
E2F1, PXDN, PLK1, ATF4, VDR, MSH6, GLDC, GRB7, MET, BCL11A, BRCA1, PLAU, TXNIP, PHGDH, PMEL, UPP1, VEGFA, FOSL1, PKN1, LGALS3, SOCS1, TFAP2C, TOP2A, ESRRB, FN1,
EPAS1, LMNB1, STAT4, ID1, IGF2BP1, CAMKV, IFITM1, FGF4, FANCA, AKR1B1, EZR, ARID3A, LMNA, TUBB2B, VIM, GDF3, CDK1, CCHCR1, SERPINE1, MCM6, CELSR1, ATF3, SEC14L3, MMP9, NR0B1,
EP300, ETV5, KLF2, PODXL, TERF1, ETS1, SOAT2, TCF7L2, NR6A1, LCK, F11R, CCND2, HEY2, NGEF, KIF1A, PBX1, BIRC5, CKB, IGFBP2, GATA2, HMGA2, FOXA1, ELF3, WFDC2, GABRB3,
GPC4, COL1A1, ERBB2, KLF6, SLC2A1, FOXM1, CAVIN1, HSP90AA1, PLPPR3, RCC2, REST, IRF8, ACTA1, MMP25, RCOR2, CXCL12, CDC25A, PIPOX, RRM2, DUSP6, DLGAP5, NFKB1, DDIT4, CYP2S1, AKAP12,
GBX2, NFE2L2, FOXA2, CDX2, FGFR2, DPPA2, NR5A1, GAPDH, CTNNB1, ADM, BMP4, ACTA2, EPHA2, MCM3, EPRS1, ACTB, FOXA3, H2AX, GLI1, EGFR, MSH2, NR4A1, NASP, GDF15, GLI2,
RBPMS2, CLDN7, CREB1, CENPF, IGF2BP3, GRHL2, NR3C1, MECOM, CTBP2, SOX15, SET, RBM47, MRPS12, CD44, SPI1, BUB1, EPHA1, MCM5, STAT5A, WT1, CD9, HSPA8, HSPD1, RAB25, HIF1A,
E2F3, COBL, CREM, BCL3, SOX17, CDK6, CBX7, PROM1, FOXO3, SIRT1, DDX39B, OLFML3, MELTF, GPR19, CCNB1, LAMC2, LHFPL3, FLT1, BLM, H19, CDC6, ZFP36L1, HHEX
